Set: t cell deficiency
Species: Homo sapiens
Database: Harmonizome dataset DISEASES Text-mining Gene-Disease Association Evidence Scores
Set type: disease
Association: gene-disease associations from automated text-mining of biomedical literature
Measurement: association by text-mining

Genes (251):
TBX1, SMARCAL1, HIRA, GSC2, DGCR6, CD4, ZNF74, PNP, DGCR2, UFD1, ESS2, HIRIP3, DGCR8, DGCR6L, ZBTB1, CDC45, FOXN1, NKX2-6, MRPL40, PRODH, CHD7, ZNF222, PTER, GNB1L, DROSHA,
KLRA1P, POM121L7P, PMM2, HNRNPLL, TRBV19, SLC25A1, IL2, CD3G, RANBP1, CECR2, TBX10, ORC2, TBX5, FGF8, IGSF3, OTOG, TMPO, CD3E, CD79A, TCHP, DGUOK, IGKV1D-42, CYP26B1, SLBP, CRKL,
USP18, EYA1, CYP26A1, CHRD, IL2RG, GTF3A, SEMA3C, ANKLE2, TBX3, IL7R, C11orf58, HIC2, GBX2, CYP26C1, SEPTIN5, TMC8, CD40LG, CHAF1A, RAP1GAP, GGA2, TBX19, SIX1, FGF10, MESP1, ITPKB,
SRSF4, MKRN3, MED15, TMC6, RAG1, NEBL, MUC17, BMPER, NFU1, HOXA3, STAU1, LRRC32, THY1, IRX1, SLC15A4, YARS1, ARVCF, MLST8, CD44, PRF1, ATP10A, TEF, BMP4, TGOLN2, IRX2,
SUCLA2, ASH2L, MNX1, PTH, DEFB1, MUC13, MYH3, CELF2, IL7, CLEC7A, IRX3, SRSF2, NODAL, CD5, OTX1, CD27, DICER1, LAMC1, GSTT2, HOXB1, EIF2AK2, TBX22, FGF7, RNASE1, GSTT2B,
CD247, JAK3, B3GAT1, FOXG1, SH2D1A, TARBP2, FOXA2, KAT6A, LCK, AMELY, YWHAH, CD38, KLHL2, TCF21, STAT5B, HPRT1, AGO1, COMT, TSPAN7, ADA, AMELX, TGFB1, CD69, STAT5A, SRF,
ASMT, RASGRP1, MALT1, TRAC, E2F6, PHF12, NFKBIA, SHH, CD3D, DNAH9, GATA3, GCM2, OXA1L, BTK, CORO1A, CASP8, POU3F4, NRP1, BCR, STAT3, HECA, AIRE, TBX2, HLA-B, C3,
ERCC3, SMARCA4, BCAR1, IL10RA, IRF2, CARD9, SMARCA2, IRF8, WNT11, DCLRE1C, APPL1, RAG2, VPREB1, BACE1, OSTC, CD8A, PRDM1, TIA1, FYN, CD7, CD40, PAX9, H2BC26, H2BC18, H2BC1,
H2BC9, H2BC5, TMSB4X, NKX2-5, PDZK1IP1, YWHAE, ITGA2, TRADD, HEY2, H2BC4, H2BC7, GZMM, STIM1, MAGT1, AHCY, ITGB4, CD2, CD70, ADK, PDCD1, APRT, AFF2, TCL1A, DVL1, CUL1,
ITGB2, FZD4, GABRB3, DCK, IL12RB1, GFI1, MYF5, HTN3, NDN, POLG, FOXC2, APAF1, ZKSCAN7, GGT2P, CTNNB1, CTSG, IL2RA, ELAVL3, CTNND1, CYBB, ASPA, ECE1, CTSC, FN1, FOXC1,
PAX3
